Organism: Mus musculus (genes given as human orthologs)
Source: Harmonizome dataset MPO Gene-Phenotype Associations
Set type: phenotype
Association: gene-phenotype associations from phenotyping studies of knockout mice
Measurement: association by various assays depending on phenotype

Genes (10):
CD38, INS, SEC61A1, ALX3, MPG, SPOP, LEPR, COL5A3, CLOCK, PDX1

Set: abnormal pancreatic islet cell apoptosis
change in the timing or the number of pancreatic islet cells undergoing programmed cell death (Mammalian Phenotype Ontology, MP_0009488)
Link: http://www.informatics.jax.org/searches/Phat.cgi?id=MP:0009488
